LAMP5-AS1
Homo sapiens, Enrichr library lncHUB lncRNA Co-Expression

Set type: genes whose expression correlates most with the named gene across public RNA-seq samples
Resource: https://amp.pharm.mssm.edu/lnchub/

Genes (100):
- ABHD15 (abhydrolase domain containing 15)
- ADAMTS9 (ADAM metallopeptidase with thrombospondin type 1 motif 9)
- AMPH (amphiphysin)
- ANKRD18A (ankyrin repeat domain 18A)
- ARMH1 (armadillo like helical domain containing 1)
- BACE1 (beta-secretase 1)
- BSN (bassoon presynaptic cytomatrix protein)
- CACNA1E (calcium voltage-gated channel subunit alpha1 E)
- CACNA2D4 (calcium voltage-gated channel auxiliary subunit alpha2delta 4)
- CADM1 (cell adhesion molecule 1)
- CCDC144NL (CCDC144A N-terminal like (pseudogene))
- CCN4 (cellular communication network factor 4)
- CELF4 (CUGBP Elav-like family member 4)
- CHN1 (chimerin 1)
- CHST10 (carbohydrate sulfotransferase 10)
- CLTCL1 (clathrin heavy chain like 1)
- CNKSR2 (connector enhancer of kinase suppressor of Ras 2)
- CNTN3 (contactin 3)
- COL8A2 (collagen type VIII alpha 2 chain)
- CRTC1 (CREB regulated transcription coactivator 1)
- CSRNP3 (cysteine and serine rich nuclear protein 3)
- CYP46A1 (cytochrome P450 family 46 subfamily A member 1)
- DCANP1 (dendritic cell associated nuclear protein 1)
- DCHS2 (dachsous cadherin-related 2)
- DLG4 (discs large MAGUK scaffold protein 4)
- DOCK3 (dedicator of cytokinesis 3)
- EMB (embigin)
- EPHA4 (EPH receptor A4)
- ERC2 (ELKS/RAB6-interacting/CAST family member 2)
- FAM78A (family with sequence similarity 78 member A)
- FAM95C (family with sequence similarity 95 member C)
- FAT3 (FAT atypical cadherin 3)
- FBXO41 (F-box protein 41)
- GAD1 (glutamate decarboxylase 1)
- GFI1 (growth factor independent 1 transcriptional repressor)
- GOLGA8H (golgin A8 family member H)
- GOLGA8J (golgin A8 family member J)
- GOLGA8M (golgin A8 family member M)
- GOLGA8S (golgin A8 family member S)
- GOLGA8T (golgin A8 family member T)
- GRID1 (glutamate ionotropic receptor delta type subunit 1)
- H2BC14 (H2B clustered histone 14)
- HOXC12 (homeobox C12)
- HPCAL4 (hippocalcin like 4)
- HTRA1 (HtrA serine peptidase 1)
- IGSF10 (immunoglobulin superfamily member 10)
- IL17RA (interleukin 17 receptor A)
- IL17RD (interleukin 17 receptor D)
- KCNC3 (potassium voltage-gated channel subfamily C member 3)
- KCNE5 (potassium voltage-gated channel subfamily E regulatory subunit 5)
- KCNS2 (potassium voltage-gated channel modifier subfamily S member 2)
- LAMP5 (lysosome associated membrane protein 5)
- LINC02218 (long independently transcribed non-coding RNA 2218)
- LONRF2 (LON peptidase N-terminal domain and ring finger 2)
- MMP16 (matrix metallopeptidase 16)
- MS4A3 (membrane spanning 4-domains A3)
- MTX3 (metaxin 3)
- NCDN (neurochondrin)
- NISCH (nischarin)
- NKD2 (NKD inhibitor of Wnt signaling pathway 2)
- NXPE3 (neurexophilin and PC-esterase domain family member 3)
- ODAD2 (outer dynein arm docking complex subunit 2)
- OR1D2 (olfactory receptor family 1 subfamily D member 2)
- OR8B4 (olfactory receptor family 8 subfamily B member 4)
- OR8B8 (olfactory receptor family 8 subfamily B member 8)
- P2RX1 (purinergic receptor P2X 1)
- PDZRN4 (PDZ domain containing ring finger 4)
- PHF10 (PHD finger protein 10)
- PIWIL4 (piwi like RNA-mediated gene silencing 4)
- PPP1R27 (protein phosphatase 1 regulatory subunit 27)
- PRICKLE1 (prickle planar cell polarity protein 1)
- PRMT8 (protein arginine methyltransferase 8)
- PRRT2 (proline rich transmembrane protein 2)
- RBFOX1 (RNA binding fox-1 homolog 1)
- RGS7 (regulator of G protein signaling 7)
- SCN2B (sodium voltage-gated channel beta subunit 2)
- SERPINB8 (serpin family B member 8)
- SHANK1 (SH3 and multiple ankyrin repeat domains 1)
- SLC26A8 (solute carrier family 26 member 8)
- SLC30A3 (solute carrier family 30 member 3)
- SLC38A12 (solute carrier family 38 member 12)
- SNAP25 (synaptosome associated protein 25)
- SPATA9 (spermatogenesis associated 9)
- SRGAP3 (SLIT-ROBO Rho GTPase activating protein 3)
- SRGN (serglycin)
- TASL (TLR adaptor interacting with endolysosomal SLC15A4)
- TCF4 (transcription factor 4)
- TENM3 (teneurin transmembrane protein 3)
- TEX47 (testis expressed 47)
- TIFAB (TIFA inhibitor)
- TMEM121B (transmembrane protein 121B)
- TMEM170B (transmembrane protein 170B)
- TSHZ2 (teashirt zinc finger homeobox 2)
- TSPYL4 (TSPY like 4)
- USP22 (ubiquitin specific peptidase 22)
- ZFHX4 (zinc finger homeobox 4)
- ZFR (zinc finger RNA binding protein)
- ZNF286A (zinc finger protein 286A)
- ZNF516 (zinc finger protein 516)
- ZNF521 (zinc finger protein 521)
